Transcription factor: ZBTB20 (zinc finger and BTB domain containing 20)
Species: Homo sapiens
Database: ChEA3 tissue library, heart
Content: genes co-expressed with the factor in samples of this tissue

Co-expressed genes (300):
ZNF208, ZNF546, HERC1, NFIA, TMEM212, ABCC9, MPV17L, SIDT1, RP11-47I22.4, ZBTB25, GVINP1, PGR, RP11-709A23.2, PURA, INO80D, GLIPR1L2, ZNF283, SMARCA2, HYCC2, ADRA1A, CLMN, MYCBP2, TCP11L2, ZNF774, ASH1L,
RP11-9J18.1, KLRD1, FGD4, PCDHGB8P, NR3C2, GFOD1, N4BP2L2, ZNF680, AL354822.1, POLK, CA5A, RNF180, ABCA6, PCDHGA8, MTO1, PKD1L1, VPS13D, SLC37A2, CARINH, ZBTB16, CH17-472G23.4, PCDHGA6, DST, SMG1P1, PDE3A,
PCDHGA5, FAM221A, SLC25A16, NHLRC2, FRY, RP11-315D13.1, ABCA10, SNX18P12, USP31, SSTR2, DGKE, DMD, NPFFR1, PHC3, MINDY2, CCSER1, PCDHGA9, DDX10P1, PCDHGB3, FILIP1, RASGRF2, SMG1P5, AKAP13, SFMBT2, ANO2,
VSTM4, RASAL2, SNX18P25, PCDHGB9P, ZNF483, RORA, PCDHGA1, ZNF26, ZNF780B, MEFV, STARD13, PPARGC1B, ZNF91, RP3-509L4.3, OR7D2, CPM, CFLAR, SRGAP3, HTN3, ADGRF5, HIVEP2, DPY19L2P2, PARP14, ZNF793, ALPK1,
RP11-648O15.1, DNAH3, ANO5, PDE12, PDZD2, RP11-153M7.3, CFAP54, TMEM154, LNPEP, NXPE3, RP11-229P13.2, CDKL5, RALGAPA2, CAPS2, MESTP1, BMP2KL, USF3, ZNF728, PREX2, LONRF2, LRRC57, C6orf163, AGO3, TTN, ZNF674,
GPR155, EEF1DP3, ATP8A2P2, LY9, ACACB, INSR, RPL12P20, HMGB1P39, RP11-731D1.1, ZC3H12C, VWA8, KIR3DX1, AR, ASB3, ZNF106, HSPE1P11, AAK1, TBC1D8B, HSPA4L, ST8SIA6, B3GALNT1P1, NCMAP, ZNF333, MYO9A, ITGA9,
ITGA6, LONP2, PDE4DIP, DLEU1, PCDHGB2, SLC52A1, C8orf34, SYNJ2BP, ZNF562, ESR1, SAG, TNRC6B, PCDHGB1, ATP5PDP4, PRKAA2, YWHAQP5, KCNB1, SUMO2P8, PAG1, PCDHGA2, FCRL2, CTD-2245F17.3, KIF6, NCOA2, UPB1,
OPRD1, RBMS3, TMEM213, NMNAT1, OPHN1, PPARA, ZZEF1, ARK2N, CDH19, DDX60L, XKR9, AKAP6, RP11-58E21.1, AFF1, SAMD4A, PEAK1, EYA4, ARL17B, USH2A, RP11-362F19.2, SNX18P1Y, PTPRM, KCNA2, PTPRB, SYNE3,
BCLAF3, RP4-701O16.5, SYNE1, ALDH8A1, CCL22, PCDHGA3, PM20D1, CYP4V2, EML1, KIF1B, KAT6B, TMEM14EP, CPED1, PCNX1, ARHGEF12, SGCD, IDO2, PLD1, SMG1P3, AC007256.5, F8, LPP, ANKRD62, GPHN, AC010886.2,
ITGA1, SZT2, LARP4P, ZNF41, SVIL, IL12RB1, ZNF676, KIAA2012, PCDHB11, RP11-317F20.2, MLANA, AC010287.1, AL049794.1, MGAT4A, SMIM31, MYLK3, SLC16A7, FLACC1, AC018463.4, GK5, PDE6A, KALRN, STEAP4, ZEB1, KCNN3,
TPST2P1, NEGR1, RP11-568K15.1, MKLN1, KRT18P31, RP11-211A18.2, GYG2P1, RP11-16E23.4, SNX18P10, HRNR, HTRA4, CEP85L, PPFIBP1, ANKRD44, CMYA5, RP11-454F8.2, ADGRD2, SAMD8, AKAP9, LMTK2, CRX, UBR3, SLC47A2, TACC1, ZNF44,
ABCA5, KCTD9P1, RGS17P1, TMOD2, MX2, MTRNR2L10, RP3-354N19.3, SMG1, AP000925.2, WHAMMP2, MKRN5P, HNRNPA1P54, VWF, RP11-226E21.4, HERC2P8, SLC1A2, KLF8, PDHA1P1, HERC2P5, TATDN1P1, AL365202.1, HIPK2, RP11-15J10.8, EBF1, AKR1B15
